# MICB

Organism: Homo sapiens
Source: miEAA, NPInter mature

microRNAs (17):
hsa-miR-424-3p hsa-miR-3171 hsa-miR-188-3p hsa-miR-29b-2-5p hsa-miR-15a-3p hsa-miR-15b-3p hsa-miR-409-3p hsa-miR-571 hsa-miR-4307 hsa-miR-103a-2-5p hsa-miR-497-3p hsa-miR-195-3p hsa-miR-149-3p hsa-miR-16-1-3p hsa-miR-155-3p hsa-miR-107 hsa-miR-29a-3p
